Organism: Homo sapiens
Source: DisGeNET, all sources
Class: Disease or Syndrome

Score 0.1 to 0.3 (3):
HSD3B2, LHB, POR

Score below 0.1, mostly text-mined (15):
- AR (androgen receptor)
- SHBG (sex hormone binding globulin)
- BGLAP (bone gamma-carboxyglutamate protein)
- CECR (cat eye syndrome chromosome region)
- CYP17A1 (cytochrome P450 family 17 subfamily A member 1)
- FOXO3 (forkhead box O3)
- FOXA3 (forkhead box A3)
- IGF1 (insulin like growth factor 1)
- IL6 (interleukin 6)
- INHA (inhibin subunit alpha)
- MAP6 (microtubule associated protein 6)
- POMC (proopiomelanocortin)
- BRD2 (bromodomain containing 2)
- TNFSF13B (TNF superfamily member 13b)
- PSS (Potocki-Shaffer syndrome)

Disease: Deficiency of testosterone biosynthesis
UMLS: C0342527
